# Neddylation

Organism: Homo sapiens
Source: miEAA, miRPathDB Reactome mature

microRNAs (22):
- hsa-miR-423-3p
- hsa-miR-18a-5p
- hsa-miR-301a-3p
- hsa-miR-92a-1-5p
- hsa-miR-6507-3p
- hsa-miR-615-3p
- hsa-miR-624-5p
- hsa-miR-3678-3p
- hsa-miR-4295
- hsa-miR-100-5p
- hsa-miR-130a-3p
- hsa-miR-331-3p
- hsa-miR-299-5p
- hsa-miR-454-3p
- hsa-miR-3666
- hsa-miR-651-3p
- hsa-miR-301b-3p
- hsa-let-7e-3p
- hsa-miR-653-5p
- hsa-miR-30c-5p
- hsa-miR-130b-3p
- hsa-miR-493-3p
